TAL1 (TAL bHLH transcription factor 1, erythroid differentiation factor)
Homo sapiens, ChEA3 tissue library, innate immunity

Content: genes co-expressed with the factor in samples of this tissue

Co-expressed genes (300):
MAN1C1, QPRT, CDR2L, HR, CTNNAL1, FOXQ1, NPR1, SLC27A3, AQP3, RRP1B, TMEM45B, SLC9A5, ESPNL, CD1A, PALD1, FFAR4, RBMS2, FURIN, ITPRIPL1, C1orf115, TACSTD2, MID2, DUOX1, CLEC10A, RFXAP,
GPT, CARD9, CD1B, ALOX15, APOL4, DUOXA1, CTTNBP2, FCER2, GASK1A, FOXE3, RHO, GPD1L, SPN, GALNT18, ISYNA1, CD1E, AKAP5, DUOXA2, RAB15, XKR3, FKBP1B, FZD2, FHOD1, ENTREP1, EVL,
RRS1, PRPS1, NAGPA, GCSHP4, KCNK6, CXCR2P1, PRSS3, C10orf105, SUFU, ROGDI, KIFC2, SLC35F3, DCANP1, MYORG, NMNAT3, SLC12A9, GPR20, BLTP2, ARHGEF15, CLEC4A, CYP4F2, FGL2, TAPT1, DUOX2, DHRS2,
CA5AP1, PTPRO, ADAM12, RP4-620F22.3, ITIH6, PPM1F, VCL, RAP1GAP, ELK1P1, KIAA1671, NXF4, TTC9C, RP11-38O14.5, PPP1R16A, ADAM15, RP5-850E9.3, STK32C, B3GNT6, VASH1, RAB33A, RHPN1, KCTD17, AGPAT1, GSN, SPR,
CHCHD7, ACOT7, FCER1A, NXPH3, LIPA, RASSF7, HOMER2, SLX4, MRTFA, REEP5, POLD1, CEBPA, RP11-136C24.3, CMTM8, CIDEA, PRAG1, CD200R1, DUXAP2, TMEM273, SEPHS1, MIR1199, TPRG1, EMB, ADAMTSL4, GPX3,
CLDN3, PFKP, SPINT2, TTC7A, MOCOS, GUCA1A, WNT5B, SLC30A4, PPP1R7, AP2M1, CISH, AC009133.22, MFSD6, MPTX1, TRIM10, FAM53A, NAAA, IL1RAP, RUFY4, POU5F1P3, CREBL2, BAP1, NDRG2, TAX1BP3, CLDN1,
HPS5, PPM1L, PRRX2, RP11-368N21.1, AL513523.1, AL513523.2, WDFY4, TSC22D4, NFXL1, TRPV1, GDF9, SUOX, MAOA, CTD-2054N24.1, IL27RA, TRBV26OR9-2, HACD2, DNASE1L3, CD74, FCHO1, TMEM102, UTF1, MYO18A, GDPD5, SIGLEC10,
ZBTB46, TIFAB, HNRNPUL2, TMEM236, MYZAP, MFNG, PIGZ, FGD2, ARHGAP9, PRR15, FAM90A1, SEPHS1P6, EPS8L2, CAVIN2, CCDC88B, NAGA, CTSC, SCN9A, RAMP1, TSKS, MYRF, DCLK3, KCNK13, SNX8, PPM1M,
EMX1, RNASE6, HRH4, DOK2, PTGER3, PLCB2, PDLIM4, RP11-404P21.8, PHOSPHO1, SPINT1, CXCR1, SLC33A2, CRH, NUDT19P3, SHPK, PFKL, TSPAN15, SEC14L5, UNC119, SLA, CD209, CLIC2, ZNF710, MAN2A2, FOXJ2,
CERK, APOBR, GOLGA8B, CABIN1, FUT7, TTC13, ZNF366, PELI3, SMARCD2, HLA-DRB1, DPP9, CD1C, NT5DC4, PALLD, TRIM15, SSH3, SLC25A48, CCNH, PHTF2, BDKRB2, AIFM1, NAA40, PARM1, ADHFE1, APBB1IP,
RGS14, ARHGAP18, TMT1A, CCL14, MTARC2, AL513122.2, GPR155, MCUR1, RTKN, PACS2, RBPJ, IPCEF1, CLEC14A, RP11-229P13.27, ADGRG6, ARL6IP5, SULF2, TRIM28, XXYLT1, MAPKAPK3, HLA-DPA1, AUH, CEP112, GRIN3B, IKZF4,
CBFB, EDDM3B, LDHD, CD226, CSNK1G2, DIAPH1, RYK, CBX6, TLE5, DHRS11, KHDC1L, UBL3, SLC18A2, MAFA, PPP1R3B, ZFP69, EEF2K, VDR, MMP25, OR8G5, PLPP1, CRYBB3, TUBB6, B3GNT5, PARP4
